Organism: Homo sapiens
Source: Gene Ontology annotations
Aspect: molecular function
Evidence codes: EXP inferred from experiment; IBA biological aspect of ancestor; IEA electronic annotation; ISS sequence or structural similarity; NAS non-traceable author statement; TAS traceable author statement

Genes annotated directly (2):
- GAPDHS: enables, TAS PMID:10714828; EXP PMID:3170585; EXP PMID:7144574; IEA; 1 more
- GAPDH: enables, EXP PMID:3170585; NAS PMID:3170585; NAS PMID:7030790; EXP PMID:7144574; 3 more

GO term: glyceraldehyde-3-phosphate dehydrogenase (NAD+) (phosphorylating) activity
Catalysis of the reaction: D-glyceraldehyde 3-phosphate + phosphate + NAD+ = 3-phospho-D-glyceroyl phosphate + NADH + H+.
Identifier: GO:0004365
Parent terms: is a glyceraldehyde-3-phosphate dehydrogenase (phosphorylating, [NAD(P)+] ) activity
